Organism: Danio rerio
Source: ZFIN single-gene phenotypes, by affected structure or process
Aspect: zebrafish anatomy

Genes whose perturbation gives this phenotype (2):
- tbx5a (T-box transcription factor 5a): (spatial pattern) AB + MO2-tbx5a ZDB-PUB-181212-15; (decreased amount) AB + MO2-tbx5a ZDB-PUB-181212-15
- tbx5b (T-box transcription factor 5b): (spatial pattern) AB + MO1-tbx5b ZDB-PUB-181212-15; (decreased amount) AB + MO1-tbx5b ZDB-PUB-181212-15

Further genes annotated to more specific terms (21):
- aggf1 (angiogenic factor with G-patch and FHA domains 1)
- ccbe1 (collagen and calcium binding EGF domains 1)
- dhx15 (DEAH-box helicase 15)
- dll4 (delta like canonical Notch ligand 4)
- ecscr (endothelial cell surface expressed chemotaxis and apoptosis regulator)
- flt4 (fms related receptor tyrosine kinase 4)
- ftr82 (finTRIM family, member 82)
- itga9 (integrin subunit alpha 9)
- itgb1b (integrin subunit beta 1b)
- jam3b (junctional adhesion molecule 3b)
- mir126a (microRNA 126a)
- nrp2a (neuropilin 2a)
- prkd1 (protein kinase D1)
- rap1b (RAP1B, member of RAS oncogene family)
- rspo1 (R-spondin 1)
- sec14l8 (SEC14-like lipid binding 8)
- sox32 (SRY-box transcription factor 32)
- tbx20 (T-box transcription factor 20)
- tgfbr3 (transforming growth factor, beta receptor III)
- vegfc (vascular endothelial growth factor c)
- wnt5b (wingless-type MMTV integration site family, member 5b)

Phenotype: primordial vasculature
Is a portion of tissue that will develop into vasculature.
Identifier: ZFA:0005076
Parent terms: is a portion of tissue; part of cardiovascular system
Child terms with annotated genes: vascular cord (7); lymphangioblast cord (15)
